dynamin family protein polymerization involved in mitochondrial fission (GO:0003374)
Mus musculus, miEAA, GO Annotations indirect mature

microRNAs (3):
- mmu-miR-26a-5p
- mmu-miR-17-5p
- mmu-miR-15a-5p
